Organism: Schizosaccharomyces pombe
Source: PomBase single-locus phenotype annotations

Genes whose perturbation gives this phenotype (8):
- ase1 (antiparallel microtubule cross-linking factor Ase1): ase1delta (deletion, microscopy) PMID:34080538
- cdc13 (G2/M B-type cyclin Cdc13): cdc13delta1-81 (partial_amino_acid_deletion, Overexpression, microscopy) PMID:16824200
- clp1 (Cdc14 family protein phosphatase Clp1): clp1-off (unknown, Not assayed or wild type, Other) PMID:19686686; clp1-C286S (amino_acid_mutation, Not assayed or wild type, microscopy) PMID:28178520
- dis1 (TOG/XMAP215 microtubule plus end tracking polymerase Dis1): dis1-6E (amino_acid_mutation, Not assayed or wild type, microscopy) PMID:34080538
- imp1 (importin alpha family nuclear import signal receptor adaptor Imp1): imp1delta (deletion, microscopy) PMID:25963819
- klp5 (kinesin-8 family plus-end directed microtubule motor Klp5): klp5delta (deletion, microscopy) PMID:16824200
- klp6 (kinesin-8 family plus-end directed microtubule motor Klp6): klp6delta (deletion, microscopy) PMID:16824200
- klp9 (kinesin-6 family microtubule motor protein Klp9): klp9-S596D,S598D,S605D,S611D (amino_acid_mutation, Not assayed or wild type, microscopy) PMID:28178520; klp9-S>A (amino_acid_mutation, Not assayed or wild type, microscopy) PMID:34080538; klp9-delta38C (partial_amino_acid_deletion, Not assayed or wild type, microscopy) PMID:28178520; 2 more

Phenotype: normal protein localization to mitotic spindle midzone during anaphase B
A cell phenotype observed in the vegetative growth phase of the life cycle in which the localization of a protein to the mitotic spindle midzone during anaphase B is normal (i.e. indistinguishable from wild type). The mitotic spindle midzone is the area in the center of the mitotic spindle where the spindle microtubules from opposite poles overlap. Anaphase B is the stage of mitosis in which the polar microtubules elongate and the two poles of the spindle move farther apart.
Identifier: FYPO:0003349
Synonyms: normal protein localisation to mitotic spindle midzone during anaphase B; normal protein localization to mitotic spindle midzone during anaphase B during vegetative growth; normal protein localization to spindle midzone during anaphase B during mitotic cell cycle
Parent terms: is a normal protein localization to mitotic spindle midzone
